ELFN1 (Homo sapiens): relations recorded in curated interaction databases

ELFN1 interacts with ATG16L1 (BioGRID) [PMID 37689310]; CIT (BioGRID) [PMID 31586073]; ELFN2 (BioGRID) [PMID 33961781]; HNRNPH1 (BioGRID) [PMID 26760575]; KIF20A (BioGRID) [PMID 31586073]; MYC (IntAct) [PMID 21150319]; PPP1CA (IntAct/BioGRID) [PMID 19389623].